Pseudantechinus macdonnellensis: curated Gene Ontology annotations
Source: UniProt-GOA
Evidence codes: ISS sequence or structural similarity

mitochondrial inner membrane (cellular component, GO:0005743)
- MT-CYB (Cytochrome b): located in, ISS
